DisGeNET Gene-Phenotype Associations
Organism: Homo sapiens
Source: Harmonizome
Gene-phenotype associations sourced from curated repositories, GWAS catalogues, animal models and the scientific literature

## Epileptic Encephalopathy
Genes: SLC25A12

## T-Cell Immunodeficiency
Genes: STK4

## Quadriceps Aplasia
Absence of the quadriceps muscle. (Human Phenotype Ontology, HP_0009788)
Genes: LMX1B

## C1-C2 Subluxation
A partial dislocation of the atlantoaxial joints. (Human Phenotype Ontology, HP_0003320)
Genes: COL2A1, DDR2, MMP2

## Strabismus, Comitant
Genes: GET1

## Lens Tremulous
Genes: ADAMTS17, LOXL1

## Spatulate Ribs
Ribs that are increased in width and taper to the posterior ends. (Human Phenotype Ontology, HP_0012307)
Genes: COMP

## Bifid Uterus
The presence of a bifid uterus. (Human Phenotype Ontology, HP_0000136)
Genes: CREBBP, DACT1, EP300, HYLS1, PHGDH, SALL1

## Bilateral Carcinoma
Genes: CFTR, PALB2

## Hydroxykynureninuria
Genes: KYNU

## Projectile Vomiting
Vomiting that ejects the gastric contents with great force. (Human Phenotype Ontology, HP_0002587)
Genes: AIMP1

## Breast Fullness
Genes: PRL

## Monocular Strabismus
Genes: GATAD2B, RHO

## Wrist-Drop
Genes: ACTA1, LDB3

## Cutis Laxa
A skin disease characterized by skin that is loose, hanging, wrinkled and lacking in elasticity; it can also affect connective tissue in other parts of the body, including the heart, blood vessels, joints, intestines and lungs. (Human Disease Ontology, DOID_3144)
Genes: VPS13B

## Macular Detachment
Genes: PLXNA2, PTGDS

## Klippel-Feil Anomaly
Genes: MEOX1

## Cupped Ribs
Wide, concave rib end. (Human Phenotype Ontology, HP_0000887)
Genes: B3GALT6, GPX4, IHH, PCYT1A

## Patellar Subluxation
The kneecap normally is located within the groove termed trochlea on the distal femur and can slide up and down in it. Patellar subluxation refers to an unstable kneecap that does not slide centrally within its groove, i.e., a partial dislocation of the patella. (Human Phenotype Ontology, HP_0010499)
Genes: FBN2, USP9X

## Vascular Fragility
Genes: FLI1, FLII, IGF1, IGF1R, PKD1, VEGFA

## Drop Attack
Genes: FOLR1, SYNGAP1, TK2

## Splenic Varices
Genes: GPT

## Conjunctival Erythema
Genes: PRG4

## Negative Myoclonus
Genes: SGCE

## Rectal Tenesmus
Genes: CRP, F2, GLA

## Ageusia
Genes: BDNF, TAS1R3, TAS2R38

## Positive Myoclonus
Genes: LRP2, MCF2L, SGCE

## Immunodeficiency
Genes: SH2D1A

## Macular Flecks
Pale often indistinct lesions of the macula. (Human Phenotype Ontology, HP_0011507)
Genes: ELOVL4

## Oedema Vascular
Genes: PKD1

